Organism: Homo sapiens
Source: ChEA3 tissue library, all tissues
Content: genes co-expressed with the factor in samples of this tissue

Co-expressed genes (300):
RNF40, ZNF646, SART1, EIF3B, MEPCE, CLCA3P, UBTF, RAB35, KDM5C, SMARCD2, UPF1, PES1, LONP1, SETD1A, PTBP1, APH1A, ZNF324, DHX37, PPAN, UBN1, U2AF2, DVL2, DLGAP4, SMG5, BRD2,
ARHGEF18, KAT2A, SUPT5H, HNRNPL, DIDO1, ARHGDIA, IRF2BP1, TAOK2, GGA3, DDX23, CSNK1D, CCAR2, PIM3, ATAD3A, TEDC2, ANAPC2, TRIM28, ATF4, EEF2, ARFGAP2, GEMIN4, FANCA, E4F1, MOGS, PGAP6,
RPL7A, ZDHHC5, SZRD1, MED26, AKAP8L, DUS1L, ZMYND19, CACTIN, MCRIP2, RPL12, OGFR, ZBTB7B, KDM2A, ATXN1L, NELFB, CRAMP1, RNPS1, TRMU, GCN1, PRPF19, HIRA, JMJD8, SF1, KLF16, CNOT3,
RBM15B, BRAT1, SLC38A10, ERF, SMCR8, STRN4, ATXN7L3, TRAF7, SENP3, RCE1, NOP9, LRFN4, GATAD2A, KPNB1, RAB11FIP3, HEXIM1, WDR4, FAM168B, WDR24, TRAPPC14, KHNYN, CIRBP, CPSF7, PPP1R10, GNB2,
SRRT, LMNB1, CMTR1, KHSRP, GTF3C1, ZBTB12, FZR1, DCAF15, MTA2, ACIN1, AKAP17A, KAZALD1, BLTP2, PRRC2A, AXIN1, NUFIP2, TMEM250, RPSA, CCDC71, EIF4G1, PPRC1, ZNF598, MAZ, GLYR1, ISY1-RAB43,
TMEM259, RECQL4, ISOC2, PHRF1, KMT2B, HDGF, YKT6, POM121, MYBBP1A, MPHOSPH8, FBXW5, USP36, DOHH, NACC1, CDKN1B, ILF3, PPP6R1, VPS4A, RBM15, CENPB, UBE2Q1, MAN1B1, CBX8, CLASRP, SBF1,
STUB1, WDR5, NOP53, VCP, MAML1, RTEL1-TNFRSF6B, GRK6, REXO1, SUPT6H, CTU2, CLUH, PRPF8, APPBP2, TIGD5, C8orf82, RPTOR, AC004980.7, ATXN2L, AKT1, HNRNPUL1, SEC61A1, CTDP1, FBXL19, RAB40C, CDK16,
NTN3, SDF4, TATDN2, TRAPPC10, TRABD, AJM1, TSSK5P, FUS, USF2, LRRC45, ZNF316, DDX54, MAFG, ZNF282, CSNK1G2, CHERP, HNRNPU, MCM2, PI4K2A, PAQR4, OR6L2P, SH3BP5L, RCC2, HAGHL, MYBL2,
XAB2, ZNF79, ZNF446, OR7E33P, RPL4, SEPTIN9, GTF2H4, POM121C, FBRS, PTOV1, ALYREF, YBX1, TCF20, LRRC14, LMNB2, SF3A2, ETF1, MAPKAP1, TSPYL4, LRRC59, NEURL4, SLC3A2, IRAK1, FAAP100, HNRNPAB,
HMGXB3, ACP4, SNRNP70, PRCC, POU2F2, MAPKAPK2, PRPF6, NOC2L, USP19, SMPD4, CNOT1, SEC16A, ZNF629, PPM1G, PDF, NOL6, AP3D1, SRSF9, FAM20B, MTA1, ARHGEF2, EEF1G, DNM2, TPT1P7, EIF4H,
CREBBP, ZNF653, DMPK, MAFK, TPT1, AKT1S1, TRMT61A, CHD4, MCM3AP, POLRMT, FUBP3, ZCCHC3, SP1, TRAF4, ZNHIT2, TWNK, RBM10, STK11, CIMAP1B, AC255093.2, FKBP4, POLR2A, INCENP, NUP153, KLF13,
KCTD5, DUSP8P5, NUP210, ZBTB45, HASPIN, PPAN-P2RY11, CPTP, INO80E, LRRC24, COX17P1, REPIN1, KCTD2, ARHGEF28, VARS1, SPSB2, PBX2, ILRUN, TELO2, MED22, TRAF3, SFPQ, PABPC4, SRRM2, ARMC7, DAZAP1

Transcription factor: ZNF263 (zinc finger protein 263)
